Transcription factor: Sall2 (spalt like transcription factor 2)
Species: Mus musculus
Database: DoRothEA, low-confidence levels D and E
Confidence scale: A (highest, curated) to E (lowest, predicted from motifs or co-expression)

Confidence E, positive mode of regulation (643):
1700003E16Rik, 1700030K09Rik, 4933405L10Rik, 6430571L13Rik, Abca3, Abhd8, Abi2, Acox2, Acsf2, Adcy9, Add1, Adgra2, Adgrl1, Agbl5, Ago1, Ahcyl2, Ahdc1, Ajuba, Akip1, Amigo1, Amot, Ankrd35, Anks1, Antxr2, Anxa9,
Apba1, Apbb1, Aph1b, Aph1c, Arhgap35, Arhgap44, Arhgef17, Arhgef25, Arhgef9, Arl3, Armcx1, Armcx2, Arnt2, Arpin, Arvcf, Asb2, Astn1, Atl1, Atp1b2, Atp7b, Azin2, B3gnt9, B4gat1, Bace1, BC034090,
Bcl9, Bcorl1, Bend5, Bex3, Bex4, Bex6, Bhlhb9, Bmf, Bmpr1a, Bnc2, Bop1, Brd3, Brd3os, Brsk1, Ca11, Cacna2d2, Cadm4, Calcoco1, Camk2g, Cand2, Cap2, Cbx6, Cbx7, Cc2d2a, Ccdc102a,
Ccdc127, Ccdc136, Ccdc74a, Ccdc8, Ccdc9b, Cd99l2, Cdk20, Cdk5rap2, Cdkl2, Cdon, Cds2, Celsr2, Cep68, Cgnl1, Chd3, Chd4, Chst10, Chst14, Cimap3, Clip3, Clstn1, Cmya5, Cnnm3, Cnp, Cnpy4,
Cntn1, Col14a1, Col4a5, Col8a2, Cpeb1, Cpq, Crmp1, Crtap, Cryl1, Ctdsp2, Ctdspl, Ctf1, Ctsf, Ctsk, Cxxc4, Cyb5r1, Cybrd1, Cyfip2, Cyp2u1, Cys1, D430019H16Rik, D630003M21Rik, D630045J12Rik, Dact3, Dcbld2,
Dchs1, Dcp1b, Dctn1, Dennd2b, Dgkb, Dhfr, Dip2c, Disp1, Dixdc1, Dkk3, Dlg3, Dnaaf9, Dnajc18, Dnali1, Dnase2a, Dock3, Dok4, Dpf2, Dstyk, Dtx3, Dusp26, Dync1i1, Dync2h1, Ebf4, Ecrg4,
Eda, Eeig1, Efemp2, Efs, Ehmt2, Eid2b, Eif5a, Eml1, Eno2, Enpp3, Ep300, Erbb2, Etv1, Evc, Evc2, Ext2, Extl3, Fam117a, Fam13c, Fam161b, Fam168a, Fam171a2, Fam171b, Fam181b, Fam229b,
Fam50b, Fam8a1, Fat4, Faxc, Fbxl14, Fbxl22, Fbxo32, Fbxo41, Fez1, Fgd1, Fnbp1, Foxo4, Foxo6, Foxred2, Frrs1l, Fto, Fxyd6, Fyco1, Fzd1, Fzd2, Fzd3, Fzd7, Garnl3, Gdf11, Gjc1,
Glg1, Glt8d2, Gnao1, Gnaz, Gnb5, Gpld1, Gpr161, Gprasp1, Gprasp2, Gprc5b, Grik5, Gspt2, Gstm5, Gucy1a1, Hadh, Hdac11, Hdac4, Heph, Hfe, Hirip3, Hlf, Hltf, Hspa1l, Ifit3, Ifit3b,
Ift140, Ift22, Ift38, Il17rd, Ilk, Iqsec1, Itih5, Itm2c, Itpkb, Jade2, Kank2, Kat14, Kat7, Kbtbd3, Kbtbd4, Kbtbd6, Kbtbd7, Kcnh2, Kcnma1, Kcnq4, Kctd2, Kif13a, Kif3c, Kif5a, Klhdc8b,
Klhl13, Klhl22, Klhl33, Kmt2a, Krabd3, Ky, Lamb2, Layn, Ldaf1, Ldb1, Ldoc1, Lix1l, Llgl1, Lmo7, Lmod1, Lnp1, Lrrc75b, Lsamp, Ltbp3, Lurap1, Lysmd1, Maged1, Maged2, Magee1, Mageh1,
Maml3, Mansc1, Maob, Map1a, Map3k12, Map6, Mapre2, Marchf8, Marveld1, Mbd5, Med29, Megf8, Meis2, Mettl24, Micu1, Mief2, Mindy1, Mn1, Mpdz, Mpp2, Mrfap1, Mrgprf, Mrpl49, Msh2, Mta3,
Mtcl2, Mtnap1, Mtrfr, Mvb12b, Myh10, Myl6b, Nacad, Nap1l3, Nbas, Nbea, Ncs1, Ndn, Ndrg2, Ndrg3, Nek11, Neo1, Nexmif, Nfix, Nhlrc4, Niban1, Nicn1, Ninl, Nipsnap1, Nkiras1, Nlgn2,
Nlgn3, Nme4, Nos1ap, Npas3, Nphp1, Npr2, Nptxr, Nr2f2, Nrip2, Nrp2, Nrxn3, Nxph3, Nynrin, Oaz2, Obscn, Obsl1, Olfml1, P2rx7, P3h3, Pabpc5, Pafah1b3, Palld, Pam, Papln, Paqr7,
Pard6g, Patz1, Pbx1, Pbx2, Pbx3, Pbxip1, Pcdhb10, Pcdhb11, Pcdhb12, Pcdhb4, Pcdhb6, Pcdhb8, Pcyox1, Pcyt1b, Pde5a, Pde8b, Pdgfc, Pdk2, Pdzd4, Pdzrn3, Pdzrn4, Peg10, Peg3, Peli3, Pfkm,
Pfn2, Pgm5, Pgr, Phc1, Pianp, Pink1, Pinlyp, Pip4k2b, Pja1, Pkd2, Plekhb1, Plekhg3, Plpp7, Pnma1, Pnma8a, Pnma8b, Poglut2, Pomgnt2, Popdc1, Ppm1m, Ppp1r26, Ppp2r2b, Ppp2r5d, Prdm11, Prdm6,
Prickle1, Prkca, Prmt6, Prpf40b, Prr12, Prrt1, Prrt2, Prrt3, Prune1, Prune2, Psd, Psip1, Ptch1, Ptchd1, Ptk7, Ptpn14, Pygo1, Pygo2, Rab23, Rab36, Rab3d, Rab5b, Rab9b, Rabgap1, Rarg,
Rasl11b, Rasl12, Rbfox2, Rbm43, Rcbtb2, Reep2, Rerg, Rfc1, Rgn, Rgs9, Rhno1, Rims3, Rnd2, Rnf130, Rnf150, Rnf20, Rnf38, Ror2, Rpa1, Rprd2, Rps6ka6, Rsl1, Rtl5, Rtn2, Runx1t1,
Ryr2, Sap30l, Satb1, Saxo6, Sbspon, Scara3, Scpep1, Scrn1, Scube3, Selenbp1, Selenbp2, Selenop, Sema4c, Sema4g, Serp2, Sertad4, Sgcb, Sgcd, Sgce, Sgsm1, Sh3bgrl, Shf, Simc1, Six5, Skida1,
Slain1, Slc16a2, Slc16a4, Slc22a17, Slc25a12, Slc25a23, Slc2a12, Slc40a1, Slc41a3, Slc46a1, Slc46a3, Slc48a1, Smarca1, Smarca2, Smg6, Smim10l2a, Smo, Snap47, Snx33, Sobp, Sox12, Sox15, Sp1, Spaca9, Spag8,
Spin1, Spmip4, Spopfm1, Spopfm2, Spopfm3, Sptlc3, Ssc5d, Ssh3, Sspn, Ssx2ip, St3gal2, St6gal1, Stk33, Stmn1, Stx11, Sufu, Sv2a, Syngr1, Syt11, Tab1, Tacc2, Taf6, Tbc1d2b, Tcea3, Tceal1,
Tceal7, Tceal8, Tctn1, Tctn2, Tdpoz1, Tdpoz2, Tdpoz3, Tdpoz4, Tdpoz5, Tdpoz6, Tdpoz7, Tdpoz8, Tdpoz9, Tecpr2, Tef, Tesk2, Tfdp2, Tgoln1, Thap11, Thra, Tlcd5, Tmcc2, Tmed4, Tmem106c, Tmem185a,
Tmem200b, Tmem240, Tmem245, Tmem25, Tmem35a, Tmem8b, Tmem9, Tmem98, Tmod2, Tnfaip8l1, Tnfsf12, Tnfsf13, Tnrc18, Tns1, Tns3, Tor1aip1, Trank1, Tril, Trim2, Trim32, Trim6, Tshz1, Tshz3, Tspan18, Tspan2,
Tspan5, Tspan9, Tspoap1, Tspyl4, Tspyl5, Ttc28, Ttc8, Ttll1, Tub, Tubg2, Twsg1, Unc119b, Unc45a, Usp27x, Usp30, Usp51, Vangl2, Vat1, Vezf1, Vps11, Vps37d, Vstm4, Wasf1, Wdr48, Wfs1,
Wls, Xrcc1, Zbed3, Zbtb22, Zbtb4, Zc3h10, Zc4h2, Zfp174, Zfp273, Zfp319, Zfp354c, Zfp362, Zfp429, Zfp455, Zfp456, Zfp493, Zfp503, Zfp521, Zfp553, Zfp58, Zfp618, Zfp64, Zfp687, Zfp704, Zfp708,
Zfp711, Zfp72, Zfp740, Zfp821, Zfp827, Zfp85, Zfp853, Zfp87, Zfp874a, Zfp874b, Zfta, Zfyve9, Zhx2, Zhx3, Zkscan2, Zmym3, Zswim5, Zswim9
